regulation of nematode larval development (GO:0061062)
Caenorhabditis elegans, WormEnrichr library GO Biological Process AutoRIF Predicted zscore

Set type: genes predicted for the term from their co-expression with genes already linked to it

Genes (200):
abts-3, acy-1, acy-3, aex-3, agr-1, alg-1, apa-2, apl-1, asd-2, atgp-1, attf-4, B0198.3, bam-2, blmp-1, bug-1, C02B10.3, C11E4.6, C29H12.6, C35E7.4, camt-1, ccb-1, cdh-1, cdh-9, ceh-6, cfi-1,
che-12, che-3, cla-1, clc-8, clip-1, cpna-5, ctbp-1, daf-19, ddr-2, dep-1, dgk-1, din-1, dip-2, dlk-1, dnbp-1, dsh-1, dyc-1, dys-1, efn-2, egl-19, egl-30, egl-44, exc-7, F10E7.9, F10G8.8,
F11D5.1, F25F8.1, F26F12.3, F28E10.1, F32B5.7, F33G12.6, F42C5.9, F43B10.1, F54E4.3, F57A8.1, fln-2, fmil-1, frm-3, frm-7, gbb-1, gfrl-1, gogo-1, gpa-7, gpb-1, grk-1, H10E21.5, H11E01.3, hda-4, hif-1, hlb-1,
hlh-30, inx-1, inx-5, jac-1, jip-1, jmjd-3.1, jnk-1, jph-1, K02A6.3, K05F1.6, K09F5.6, kin-20, kin-29, klc-2, kpc-1, lad-2, ldb-1, let-526, lgc-39, lin-14, lin-17, lin-59, lrch-1, M02E1.1, madd-2,
magi-1, magu-2, mapk-15, max-1, mig-10, mig-15, mig-38, mig-39, miz-1, mpz-1, myrf-2, ncam-1, ncx-3, nep-21, nhr-1, nlg-1, nlr-1, nrx-1, nsy-1, olrn-1, pac-1, pef-1, pitp-1, plc-1, plx-2,
ptp-1, ptp-3, ptr-5, R03H10.2, rgs-6, rhgf-1, rig-1, rig-3, rpm-1, rrc-1, sad-1, scd-1, sem-4, set-19, shn-1, sipa-1, slo-1, sma-9, spc-1, spv-1, sup-12, sup-37, syd-1, syd-2, syd-9,
syg-1, syg-2, T13H5.1, T14B1.1, T23F2.2, T28D6.4, tag-278, tmc-1, tmc-2, toca-1, toe-4, tpa-1, ttx-1, uig-1, unc-1, unc-10, unc-103, unc-104, unc-13, unc-14, unc-2, unc-36, unc-41, unc-43, unc-44,
unc-49, unc-53, unc-6, unc-70, unc-73, unc-79, unc-80, unc-83, unc-9, vab-3, W03G11.4, W06H8.6, wdfy-3, Y43F8C.3, Y54G2A.26, Y64G10A.7, Y67D8C.9, Y73F8A.5, zag-1, ZC190.4, zfh-2, zfp-1, ZK265.7, ZK287.1, zoo-1
